Transcription factor: lbe (ladybird early)
Organism: Drosophila melanogaster
Source: TFLink, small-scale evidence

Targets (2):
- eve (even skipped): electrophoretic mobility shift assay [REDfly]; PMID 12482712, 20965965
- lbe (ladybird early): genetic interference [REDfly]; PMID 20965965, 20463031; genetic interference [REDfly]; PMID 20965965, 20463031
